autosomal dominant intellectual developmental disorder 62
Homo sapiens, Rat Genome Database disease ontology annotations

An autosomal dominant intellectual developmental disorder that has material basis in caused by heterozygous mutation in the DLG4 gene on chromosome 17p13.

Identifier: DOID:0061035
Synonyms: autosomal dominant mental retardation 62; DLG4-RELATED SYNAPTOPATHY; intellectual developmental disorder 62; MRD62
Parent terms: is a autosomal dominant intellectual developmental disorder
Evidence codes: IAGP association of genotype and phenotype

Genes annotated directly (1):
- DLG4 (discs large MAGUK scaffold protein 4): IAGP from ClinVar; IAGP from OMIM; IAGP from ClinVar PMID:25741868; 2 more
